Organism: Homo sapiens
Source: ChEA3 tissue library, adipose
Content: genes co-expressed with the factor in samples of this tissue

Co-expressed genes (300):
TENT4B, RSBN1, MAGI3, PURB, VEZF1, MSL2, EMSY, CPEB3, ARFGEF1, ELF2, SYNCRIP, MBNL2, NIPBL, LRP6, BMPR2, BTBD7, SP4, ZNF207, QKI, PALS1, RPS6KB1, XIAP, SMAD4, PPP2R5E, MED14,
KPNA4, DDX6, WDR26, TRIP12, PUM1, ZNF800, PHF20L1, ARHGAP5, OTUD4, PURA, DHX36, CPEB4, PAPOLA, SPAG9, SON, SP3, BRWD3, MED13, DDX50P1, SGMS1, CTDSPL2, CNOT6, NEK1, CDK13, STAG1,
MBNL1, AFF4, NSD3, SUZ12, BRAF, FAM117B, PIAS1, SEC24B, RALGAPB, KRIT1, ZNF148, PLCB4, LATS1, MEX3C, GCC2, LIN54, RP5-1198O20.5, RELCH, ZFC3H1, RC3H2, KLHL28, CDC73, SETD5, HNRNPR, SLC30A4,
UBE3A, PAPOLG, SENP6, BCLAF1, RSF1, MINDY2, WDR44, ZNF292, YAF2, CNOT4, USP9X, ZZZ3, GGNBP2, FNDC3A, RNF111, TUT4, PUM2, PTBP3, PRDM9, RP11-288H12.3, CAMSAP2, QSER1, AKAP11, VPS54, ZC3H12C,
ZC3H14, MAPK8, XRN1, DNAH12, RNF38, TRMT5, UBE2D3, MAP2K4, STAM2, USP34, ZBTB34, ATF2, HNRNPA3, TIAM2, PIBF1, ATRX, SRSF10, TRAF6, CLASP2, TMOD3, DDX3X, CEP290, DPP8, FBXO11, PDS5A,
AKR1B10P2, MAML2, FMO5, IFT81, EPC1, CTD-2179L22.1, VCPIP1, CEP83, VIRMA, RNF217, PDCD10, DYRK1A, PWWP2A, NF1, SEC63P1, TMEM106B, BBX, IRAK1BP1, TEAD1, SMC3, KIF3A, HDIP1, KLF3, TMEM65, ELK4,
ARF6, SLK, JMY, TRPM7, MSI2, RB1CC1, SMC5, NCKAP1, PDS5B, MKLN1, PAFAH1B1, ZSWIM6, FBXL2, HNRNPA2B1, TOGARAM1, SLAIN2, NONOP2, TASOR, MBTD1, CCDC186, MUC15, BRCA1, KDM7A, KMT2E, BDP1,
KDM6A, ZDHHC21, MLLT10, ROBO2, SEMA3E, RP13-1056D16.2, APPL1, NCOA7, CLOCK, CD2AP, PKN2, KRAS, SCAF11, CREBRF, RP11-775J23.2, HNRNPA1L2, CDK17, SYNJ1, CDK19, MAP4K5, MEF2A, CNOT6L, HNRNPRP1, STRBP, AC073109.2,
ANKIB1, WAPL, ARL13B, SRPK2, DDX46, INO80D, GOLGA4, MBD5, USP46, MACF1, NBEA, TLE4, PPP4R3A, TLK1, SLC6A14, SLMAP, NUP153, TAB2, ZFR, SMG1, HNRNPK, MAP3K2, SOCS4, NCKAP5, DHX15,
RP11-328C8.2, EED, NSG1, RP11-603K19.1, SERTAD2, CDC27, BCAS2P2, ATAD2B, THAP12P9, NPAT, SETP6, RPL7P14, FUBP1, SAMD8, LARP4B, PLCXD2, SEC14L1P1, PHF20, BCL11A, PSMD12, TEX10, RABGAP1L, PNPT1P1, SYNRG, CTD-2623N2.3,
RIF1, CCNT2, DOCK4, NPM1P8, FOXP1, RP11-52I18.1, CCDC171, MID2, SKIL, CSTF3, CLINT1, MOB1B, MON2, ARID4A, HMGXB4, GPR155, EEF1DP3, RBMS1, PPIL4, NFAT5, SETP10, ZDBF2, AGO1, PUS10, XDH,
TPR, WAC, C6orf62, BCOR, BICRAL, EEA1, TOP2B, RP11-54I5.1, SCAPER, FBXO38, PPP1CB, MTMR2, NACA4P, RORA, ZBTB10, SS18, PPM1A, CCSER2, GPBP1, CSPP1, KDM5A, AKT3, MED28P3, FRS2, ZBTB44

Transcription factor: AEBP2 (AE binding protein 2)
